Organism: Mus musculus
Source: miEAA, miRPathDB GO Molecular function mature

microRNAs (6):
mmu-miR-1905, mmu-miR-1936, mmu-miR-34b-3p, mmu-miR-484, mmu-miR-490-3p, mmu-miR-501-5p

microRNA set: endopeptidase inhibitor activity
